Organism: Homo sapiens
Source: miEAA, TissueAtlas mature

microRNAs (886):
hsa-miR-195-5p, hsa-miR-4733-5p, hsa-miR-92a-3p, hsa-miR-3173-3p, hsa-miR-548ae-3p, hsa-miR-362-3p, hsa-miR-4448, hsa-miR-4441, hsa-miR-100-5p, hsa-miR-6511b-3p, hsa-miR-601, hsa-miR-1303, hsa-miR-4516, hsa-miR-4488, hsa-miR-3149, hsa-miR-652-5p, hsa-miR-4749-5p, hsa-miR-1909-5p, hsa-miR-3620-3p, hsa-miR-3135b, hsa-miR-4695-5p, hsa-miR-129-2-3p, hsa-miR-3187-5p, hsa-miR-491-3p, hsa-miR-27a-3p,
hsa-miR-572, hsa-miR-501-5p, hsa-miR-874-3p, hsa-miR-331-3p, hsa-miR-4429, hsa-miR-128-3p, hsa-miR-4436b-3p, hsa-miR-181c-3p, hsa-miR-6125, hsa-miR-378a-3p, hsa-miR-4665-5p, hsa-miR-5190, hsa-miR-3188, hsa-miR-4274, hsa-miR-191-3p, hsa-miR-4298, hsa-miR-26b-5p, hsa-miR-4769-5p, hsa-miR-4642, hsa-miR-4535, hsa-miR-4716-3p, hsa-miR-17-3p, hsa-miR-4778-5p, hsa-miR-4653-3p, hsa-miR-211-3p,
hsa-miR-139-3p, hsa-miR-1471, hsa-let-7d-5p, hsa-miR-937-5p, hsa-miR-513a-5p, hsa-miR-4449, hsa-miR-3713, hsa-miR-625-5p, hsa-miR-188-5p, hsa-miR-939-3p, hsa-miR-409-5p, hsa-miR-3131, hsa-miR-1973, hsa-miR-374b-5p, hsa-miR-369-3p, hsa-miR-3190-3p, hsa-miR-148a-3p, hsa-miR-542-5p, hsa-miR-148b-3p, hsa-miR-379-5p, hsa-miR-185-5p, hsa-miR-4425, hsa-miR-660-5p, hsa-miR-4451, hsa-miR-708-5p,
hsa-miR-424-5p, hsa-miR-4433a-3p, hsa-let-7f-5p, hsa-miR-551b-5p, hsa-miR-4800-5p, hsa-miR-1469, hsa-miR-4319, hsa-miR-345-5p, hsa-miR-4436a, hsa-miR-1296-5p, hsa-miR-487b-3p, hsa-miR-3180-5p, hsa-miR-204-5p, hsa-miR-3125, hsa-miR-6133, hsa-miR-4530, hsa-miR-7-5p, hsa-miR-662, hsa-miR-187-5p, hsa-miR-1237-5p, hsa-miR-378b, hsa-miR-6081, hsa-miR-4787-5p, hsa-miR-15b-5p, hsa-miR-548aj-3p,
hsa-miR-4728-3p, hsa-miR-337-3p, hsa-miR-4478, hsa-miR-4730, hsa-miR-124-5p, hsa-miR-25-3p, hsa-miR-149-3p, hsa-miR-17-5p, hsa-miR-1285-3p, hsa-miR-4638-5p, hsa-miR-3648, hsa-miR-6088, hsa-miR-197-5p, hsa-miR-122b-3p, hsa-miR-5708, hsa-miR-149-5p, hsa-miR-4486, hsa-miR-210-3p, hsa-miR-299-3p, hsa-miR-484, hsa-miR-4640-5p, hsa-miR-1228-3p, hsa-miR-181d-5p, hsa-miR-4515, hsa-miR-374a-5p,
hsa-miR-6512-5p, hsa-miR-337-5p, hsa-miR-23a-3p, hsa-miR-4506, hsa-miR-584-5p, hsa-miR-4519, hsa-miR-4502, hsa-miR-124-3p, hsa-miR-30c-5p, hsa-let-7i-5p, hsa-miR-3162-5p, hsa-miR-181b-5p, hsa-miR-4497, hsa-miR-711, hsa-miR-4636, hsa-miR-320a-3p, hsa-miR-5703, hsa-miR-526b-5p, hsa-miR-4458, hsa-miR-6090, hsa-miR-4737, hsa-miR-93-5p, hsa-miR-6724-5p, hsa-miR-200a-3p, hsa-miR-3130-3p,
hsa-miR-324-3p, hsa-miR-4726-5p, hsa-miR-4666b, hsa-miR-410-3p, hsa-miR-642a-3p, hsa-miR-203a-3p, hsa-miR-518c-5p, hsa-miR-27b-3p, hsa-miR-5585-3p, hsa-miR-3158-5p, hsa-miR-193b-5p, hsa-miR-6722-5p, hsa-miR-505-3p, hsa-miR-3907, hsa-miR-769-3p, hsa-miR-1208, hsa-miR-218-5p, hsa-miR-30c-1-3p, hsa-miR-3945, hsa-miR-127-3p, hsa-miR-92b-3p, hsa-miR-543, hsa-miR-6509-5p, hsa-miR-4489, hsa-miR-3651,
hsa-miR-4717-3p, hsa-miR-520d-3p, hsa-miR-129-5p, hsa-miR-6508-5p, hsa-miR-371b-5p, hsa-miR-6131, hsa-miR-4450, hsa-miR-4746-5p, hsa-miR-193a-5p, hsa-miR-670-5p, hsa-miR-2278, hsa-miR-3917, hsa-miR-4483, hsa-miR-6068, hsa-miR-3976, hsa-miR-4257, hsa-miR-200b-5p, hsa-miR-431-3p, hsa-miR-126-3p, hsa-miR-6716-3p, hsa-miR-198, hsa-miR-4311, hsa-miR-1234-3p, hsa-miR-10a-5p, hsa-miR-4755-3p,
hsa-miR-140-5p, hsa-miR-323a-3p, hsa-miR-127-5p, hsa-miR-548c-3p, hsa-miR-617, hsa-miR-4685-3p, hsa-miR-548x-3p, hsa-miR-1825, hsa-miR-5010-5p, hsa-miR-6073, hsa-miR-197-3p, hsa-miR-137-3p, hsa-miR-5003-3p, hsa-miR-4299, hsa-miR-3161, hsa-miR-30b-5p, hsa-miR-3667-5p, hsa-miR-4496, hsa-miR-3189-3p, hsa-miR-1246, hsa-miR-1207-5p, hsa-miR-330-3p, hsa-miR-4731-3p, hsa-miR-4787-3p, hsa-miR-342-3p,
hsa-miR-6511a-5p, hsa-miR-758-3p, hsa-miR-3972, hsa-miR-6716-5p, hsa-miR-221-3p, hsa-miR-483-3p, hsa-miR-432-5p, hsa-miR-3127-5p, hsa-miR-1183, hsa-miR-3940-5p, hsa-miR-628-3p, hsa-miR-133a-3p, hsa-miR-4270, hsa-miR-1915-3p, hsa-miR-4784, hsa-miR-5088-5p, hsa-miR-4725-5p, hsa-miR-3202, hsa-miR-3911, hsa-miR-219a-5p, hsa-miR-4644, hsa-miR-550b-2-5p, hsa-miR-1587, hsa-miR-4271, hsa-miR-361-3p,
hsa-miR-885-5p, hsa-miR-939-5p, hsa-miR-770-5p, hsa-miR-3064-5p, hsa-miR-4773, hsa-miR-4253, hsa-miR-4701-5p, hsa-miR-4783-3p, hsa-miR-1249-3p, hsa-miR-889-3p, hsa-miR-9-5p, hsa-miR-4463, hsa-miR-762, hsa-miR-652-3p, hsa-miR-936, hsa-miR-3186-3p, hsa-miR-34b-3p, hsa-miR-339-3p, hsa-miR-664a-5p, hsa-miR-320d, hsa-miR-574-3p, hsa-miR-502-3p, hsa-miR-6510-5p, hsa-miR-301a-3p, hsa-miR-744-5p,
hsa-miR-4418, hsa-miR-4498, hsa-miR-335-3p, hsa-miR-365b-5p, hsa-miR-125b-1-3p, hsa-miR-518e-5p, hsa-miR-206, hsa-miR-1185-1-3p, hsa-miR-150-5p, hsa-miR-222-3p, hsa-miR-500a-5p, hsa-miR-154-5p, hsa-miR-30e-3p, hsa-miR-563, hsa-miR-6722-3p, hsa-miR-135a-3p, hsa-miR-3654, hsa-miR-4657, hsa-miR-4260, hsa-miR-28-5p, hsa-miR-96-5p, hsa-miR-4664-3p, hsa-miR-193a-3p, hsa-miR-3937, hsa-miR-663a,
hsa-miR-575, hsa-miR-30e-5p, hsa-miR-3121-3p, hsa-miR-6086, hsa-miR-3605-5p, hsa-miR-4254, hsa-miR-4647, hsa-miR-4280, hsa-let-7b-5p, hsa-miR-4323, hsa-miR-582-5p, hsa-miR-509-5p, hsa-miR-1301-3p, hsa-miR-5739, hsa-miR-365a-5p, hsa-miR-592, hsa-miR-186-5p, hsa-miR-5587-5p, hsa-miR-454-3p, hsa-miR-4732-5p, hsa-miR-425-3p, hsa-miR-31-3p, hsa-miR-4713-3p, hsa-let-7f-1-3p, hsa-miR-101-3p,
hsa-miR-136-5p, hsa-miR-1228-5p, hsa-miR-155-5p, hsa-miR-29b-3p, hsa-miR-4682, hsa-miR-378c, hsa-miR-3960, hsa-miR-4470, hsa-miR-4734, hsa-miR-6500-3p, hsa-miR-4687-5p, hsa-miR-195-3p, hsa-let-7e-5p, hsa-miR-95-3p, hsa-miR-129-1-3p, hsa-miR-4763-3p, hsa-miR-4785, hsa-miR-4793-3p, hsa-miR-139-5p, hsa-miR-642b-3p, hsa-miR-433-3p, hsa-miR-138-2-3p, hsa-miR-2117, hsa-miR-4676-5p, hsa-miR-4261,
hsa-miR-631, hsa-miR-23c, hsa-miR-488-3p, hsa-miR-638, hsa-miR-485-3p, hsa-miR-4675, hsa-miR-3177-5p, hsa-miR-654-3p, hsa-miR-382-5p, hsa-miR-6720-3p, hsa-miR-3177-3p, hsa-miR-125b-2-3p, hsa-miR-371a-5p, hsa-miR-1275, hsa-miR-142-5p, hsa-miR-3663-5p, hsa-miR-4640-3p, hsa-miR-3675-3p, hsa-miR-4743-5p, hsa-miR-134-5p, hsa-miR-6515-3p, hsa-miR-4748, hsa-miR-3195, hsa-miR-4306, hsa-miR-422a,
hsa-miR-4428, hsa-let-7a-5p, hsa-miR-1290, hsa-miR-2277-3p, hsa-miR-5100, hsa-miR-3935, hsa-let-7d-3p, hsa-miR-152-3p, hsa-miR-513c-5p, hsa-miR-202-3p, hsa-miR-4753-5p, hsa-miR-4522, hsa-miR-1268a, hsa-miR-590-5p, hsa-miR-512-3p, hsa-miR-2116-3p, hsa-miR-760, hsa-miR-3137, hsa-miR-4303, hsa-miR-483-5p, hsa-miR-4314, hsa-miR-5187-5p, hsa-miR-338-5p, hsa-miR-934, hsa-miR-6507-5p,
hsa-miR-4672, hsa-miR-3663-3p, hsa-miR-2467-3p, hsa-miR-212-3p, hsa-miR-4447, hsa-miR-1233-5p, hsa-miR-3926, hsa-miR-4476, hsa-miR-6089, hsa-miR-126-5p, hsa-miR-3922-5p, hsa-miR-29c-3p, hsa-miR-377-3p, hsa-miR-3679-5p, hsa-miR-338-3p, hsa-miR-411-5p, hsa-miR-5010-3p, hsa-miR-4655-5p, hsa-miR-4315, hsa-miR-625-3p, hsa-miR-516b-5p, hsa-miR-425-5p, hsa-miR-32-5p, hsa-miR-4462, hsa-miR-4286,
hsa-miR-205-5p, hsa-miR-455-5p, hsa-miR-3978, hsa-miR-98-5p, hsa-miR-1287-5p, hsa-miR-6515-5p, hsa-miR-4739, hsa-miR-373-3p, hsa-miR-490-5p, hsa-miR-373-5p, hsa-miR-758-5p, hsa-miR-4433a-5p, hsa-miR-363-3p, hsa-miR-3620-5p, hsa-miR-1266-5p, hsa-miR-30c-2-3p, hsa-miR-4421, hsa-miR-144-3p, hsa-miR-30b-3p, hsa-miR-376a-3p, hsa-miR-299-5p, hsa-miR-4472, hsa-miR-3610, hsa-miR-4749-3p, hsa-miR-4633-5p,
hsa-miR-3196, hsa-miR-145-3p, hsa-miR-449b-3p, hsa-miR-5591-3p, hsa-miR-6124, hsa-miR-659-3p, hsa-miR-4534, hsa-miR-6165, hsa-miR-4793-5p, hsa-miR-345-3p, hsa-miR-539-5p, hsa-miR-34a-5p, hsa-miR-4758-5p, hsa-miR-452-5p, hsa-miR-4444, hsa-miR-629-3p, hsa-miR-4632-5p, hsa-miR-99b-5p, hsa-miR-4685-5p, hsa-miR-431-5p, hsa-miR-550a-3p, hsa-miR-204-3p, hsa-miR-223-3p, hsa-miR-1225-5p, hsa-miR-19b-3p,
hsa-let-7g-5p, hsa-miR-29a-5p, hsa-miR-130b-3p, hsa-miR-1-3p, hsa-miR-24-1-5p, hsa-miR-664b-3p, hsa-miR-500a-3p, hsa-miR-1321, hsa-miR-6717-5p, hsa-miR-4786-5p, hsa-miR-3614-5p, hsa-miR-4741, hsa-miR-664a-3p, hsa-miR-1914-3p, hsa-miR-4667-5p, hsa-miR-4667-3p, hsa-miR-574-5p, hsa-miR-192-5p, hsa-miR-4689, hsa-miR-4727-3p, hsa-miR-181c-5p, hsa-miR-5572, hsa-miR-423-5p, hsa-miR-1972, hsa-miR-3162-3p,
hsa-miR-132-5p, hsa-miR-4291, hsa-miR-1203, hsa-miR-5684, hsa-miR-513b-5p, hsa-miR-4324, hsa-miR-33b-3p, hsa-miR-4322, hsa-miR-378i, hsa-miR-6511b-5p, hsa-miR-4758-3p, hsa-miR-3689f, hsa-miR-3616-3p, hsa-miR-346, hsa-miR-342-5p, hsa-miR-4443, hsa-miR-877-5p, hsa-miR-1539, hsa-miR-4707-5p, hsa-miR-885-3p, hsa-miR-6084, hsa-miR-5581-5p, hsa-miR-1304-3p, hsa-miR-20b-5p, hsa-miR-4259,
hsa-miR-5189-5p, hsa-miR-409-3p, hsa-miR-424-3p, hsa-miR-146a-5p, hsa-miR-6503-3p, hsa-miR-3138, hsa-miR-138-5p, hsa-miR-564, hsa-miR-2681-5p, hsa-miR-22-5p, hsa-miR-6129, hsa-miR-3184-3p, hsa-miR-1268b, hsa-miR-378e, hsa-miR-3189-5p, hsa-miR-455-3p, hsa-miR-122-5p, hsa-miR-510-5p, hsa-miR-3934-5p, hsa-miR-4652-3p, hsa-miR-1181, hsa-miR-99a-5p, hsa-miR-22-3p, hsa-miR-4514, hsa-miR-200a-5p,
hsa-miR-103a-3p, hsa-miR-3622b-5p, hsa-miR-486-5p, hsa-miR-518a-5p, hsa-miR-194-5p, hsa-miR-4769-3p, hsa-miR-107, hsa-miR-5006-5p, hsa-miR-5195-3p, hsa-miR-516a-5p, hsa-miR-4673, hsa-miR-378g, hsa-miR-6718-5p, hsa-miR-1470, hsa-miR-6127, hsa-miR-490-3p, hsa-miR-6083, hsa-miR-3622a-5p, hsa-miR-4710, hsa-miR-369-5p, hsa-miR-1305, hsa-miR-1229-3p, hsa-miR-4697-3p, hsa-miR-551b-3p, hsa-miR-4716-5p,
hsa-miR-1185-5p, hsa-miR-675-3p, hsa-miR-718, hsa-miR-4293, hsa-miR-6507-3p, hsa-miR-622, hsa-miR-193b-3p, hsa-miR-532-3p, hsa-miR-4701-3p, hsa-miR-132-3p, hsa-miR-4659a-3p, hsa-miR-634, hsa-miR-6511a-3p, hsa-miR-1236-5p, hsa-miR-1307-5p, hsa-miR-4513, hsa-miR-2114-3p, hsa-miR-4725-3p, hsa-miR-3148, hsa-miR-99b-3p, hsa-miR-5195-5p, hsa-miR-320b, hsa-miR-4446-3p, hsa-miR-3934-3p, hsa-miR-3660,
hsa-miR-32-3p, hsa-miR-4728-5p, hsa-miR-3944-5p, hsa-miR-665, hsa-miR-4721, hsa-miR-1238-5p, hsa-miR-135b-5p, hsa-miR-135a-5p, hsa-miR-3646, hsa-miR-3621, hsa-miR-3132, hsa-miR-2392, hsa-miR-296-5p, hsa-miR-3682-3p, hsa-miR-4687-3p, hsa-miR-101-5p, hsa-miR-485-5p, hsa-miR-1185-2-3p, hsa-miR-4468, hsa-miR-557, hsa-miR-4660, hsa-miR-4466, hsa-miR-548ai, hsa-miR-4538, hsa-miR-1260a,
hsa-miR-3185, hsa-miR-3174, hsa-miR-200b-3p, hsa-miR-320c, hsa-miR-4746-3p, hsa-miR-4507, hsa-miR-154-3p, hsa-miR-24-3p, hsa-miR-451a, hsa-miR-1180-3p, hsa-miR-4267, hsa-miR-34c-5p, hsa-miR-378f, hsa-miR-1202, hsa-miR-4646-5p, hsa-miR-3925-5p, hsa-miR-140-3p, hsa-miR-595, hsa-miR-4740-5p, hsa-miR-219a-2-3p, hsa-miR-3120-3p, hsa-miR-4430, hsa-miR-3940-3p, hsa-miR-4251, hsa-miR-5093,
hsa-miR-4697-5p, hsa-miR-1276, hsa-miR-181a-3p, hsa-miR-4269, hsa-miR-4745-5p, hsa-miR-3155a, hsa-miR-4485-3p, hsa-miR-4655-3p, hsa-miR-4700-3p, hsa-miR-495-3p, hsa-miR-421, hsa-miR-5571-5p, hsa-miR-6134, hsa-miR-650, hsa-miR-548f-3p, hsa-miR-4312, hsa-miR-493-3p, hsa-miR-1237-3p, hsa-miR-5194, hsa-miR-194-3p, hsa-miR-4526, hsa-miR-10b-3p, hsa-miR-153-3p, hsa-miR-3158-3p, hsa-miR-1299,
hsa-miR-4649-3p, hsa-miR-199a-3p, hsa-miR-133b, hsa-miR-6076, hsa-miR-4776-5p, hsa-miR-4487, hsa-miR-4326, hsa-miR-1238-3p, hsa-miR-3124-5p, hsa-miR-1271-5p, hsa-miR-3652, hsa-miR-6085, hsa-miR-769-5p, hsa-miR-211-5p, hsa-miR-492, hsa-miR-648, hsa-miR-887-3p, hsa-miR-933, hsa-miR-491-5p, hsa-miR-514b-5p, hsa-miR-4539, hsa-miR-550a-5p, hsa-miR-143-3p, hsa-miR-4482-3p, hsa-miR-1323,
hsa-miR-3180-3p, hsa-miR-376a-5p, hsa-miR-6126, hsa-miR-4768-3p, hsa-miR-3665, hsa-miR-6074, hsa-miR-4698, hsa-miR-487a-3p, hsa-miR-142-3p, hsa-miR-6132, hsa-miR-4327, hsa-miR-4788, hsa-miR-4435, hsa-miR-324-5p, hsa-miR-636, hsa-miR-4656, hsa-miR-23b-3p, hsa-miR-4508, hsa-miR-125b-5p, hsa-miR-15a-5p, hsa-miR-30d-5p, hsa-miR-33a-5p, hsa-miR-150-3p, hsa-miR-1227-5p, hsa-miR-3619-5p,
hsa-miR-3163, hsa-miR-4767, hsa-miR-940, hsa-miR-4648, hsa-miR-5008-5p, hsa-miR-7-1-3p, hsa-miR-4442, hsa-miR-4290, hsa-miR-4313, hsa-miR-4688, hsa-miR-4281, hsa-miR-9-3p, hsa-miR-4651, hsa-miR-3190-5p, hsa-miR-6500-5p, hsa-miR-125a-5p, hsa-miR-3200-3p, hsa-miR-3679-3p, hsa-miR-145-5p, hsa-miR-4634, hsa-miR-4465, hsa-miR-381-3p, hsa-miR-20a-5p, hsa-miR-340-5p, hsa-miR-329-3p,
hsa-miR-376b-3p, hsa-miR-3659, hsa-miR-34c-3p, hsa-miR-6075, hsa-miR-532-5p, hsa-miR-1285-5p, hsa-miR-26a-5p, hsa-let-7c-5p, hsa-miR-498-5p, hsa-miR-3176, hsa-miR-2861, hsa-miR-4738-3p, hsa-miR-663b, hsa-miR-106b-5p, hsa-miR-4484, hsa-miR-5584-5p, hsa-miR-326, hsa-miR-4786-3p, hsa-miR-1229-5p, hsa-miR-4494, hsa-miR-30a-3p, hsa-miR-640, hsa-miR-5001-5p, hsa-miR-3680-3p, hsa-miR-4750-5p,
hsa-miR-361-5p, hsa-miR-151b, hsa-miR-550a-3-5p, hsa-miR-4294, hsa-miR-3692-5p, hsa-miR-497-5p, hsa-miR-18b-3p, hsa-miR-4531, hsa-miR-1281, hsa-miR-302c-5p, hsa-miR-610, hsa-miR-4668-5p, hsa-miR-4310, hsa-miR-548ap-3p, hsa-miR-34b-5p, hsa-miR-4654, hsa-miR-215-5p, hsa-miR-3198, hsa-miR-623, hsa-miR-602, hsa-miR-31-5p, hsa-miR-370-3p, hsa-miR-1288-3p, hsa-miR-605-5p, hsa-miR-654-5p,
hsa-miR-1226-5p, hsa-miR-4711-5p, hsa-miR-184, hsa-miR-23a-5p, hsa-miR-744-3p, hsa-miR-1273c, hsa-miR-4436b-5p, hsa-miR-335-5p, hsa-miR-628-5p, hsa-miR-4304, hsa-miR-151a-3p, hsa-miR-3155b, hsa-miR-3156-5p, hsa-miR-199a-5p, hsa-miR-1250-5p, hsa-miR-181a-5p, hsa-miR-3194-5p, hsa-miR-374c-5p, hsa-miR-671-5p, hsa-miR-765, hsa-miR-19a-3p, hsa-miR-16-5p, hsa-miR-4296, hsa-miR-4300, hsa-miR-656-3p,
hsa-miR-766-3p, hsa-miR-583, hsa-miR-499a-5p, hsa-miR-873-5p, hsa-miR-1224-5p, hsa-miR-136-3p, hsa-miR-98-3p, hsa-miR-378j, hsa-miR-3150b-5p, hsa-miR-383-5p, hsa-miR-21-5p, hsa-miR-494-3p, hsa-miR-6069, hsa-miR-1182, hsa-miR-1260b, hsa-miR-1306-3p, hsa-miR-664b-5p, hsa-miR-5787, hsa-let-7b-3p, hsa-miR-5090, hsa-miR-4669, hsa-miR-320e, hsa-miR-423-3p, hsa-miR-340-3p, hsa-miR-30a-5p,
hsa-miR-125a-3p, hsa-miR-2276-3p, hsa-miR-548q, hsa-miR-376c-3p, hsa-miR-1307-3p, hsa-miR-29a-3p, hsa-miR-5580-3p, hsa-miR-146b-5p, hsa-miR-450a-5p, hsa-miR-519e-5p, hsa-miR-4499, hsa-miR-3141, hsa-miR-3065-5p, hsa-miR-501-3p, hsa-miR-1247-3p, hsa-miR-598-3p, hsa-miR-4505, hsa-miR-3154, hsa-miR-3918, hsa-miR-4455, hsa-miR-525-5p, hsa-miR-4690-5p, hsa-miR-3147, hsa-miR-29c-5p, hsa-miR-1291,
hsa-miR-4481, hsa-miR-328-3p, hsa-miR-365a-3p, hsa-miR-4284, hsa-miR-4665-3p, hsa-miR-151a-5p, hsa-miR-1295b-3p, hsa-miR-5196-5p, hsa-miR-4317, hsa-miR-130a-3p, hsa-miR-630

microRNA set: brain
